Insulin-resistant diabetes mellitus
Homo sapiens, Enrichr library DisGeNET

Set type: genes associated with a disease
Resource: https://www.disgenet.org

Genes (24):
- IGF1 (insulin like growth factor 1)
- PPARG (peroxisome proliferator activated receptor gamma)
- NOS3 (nitric oxide synthase 3)
- FASN (fatty acid synthase)
- CIDEC (cell death inducing DFFA like effector c)
- INSR (insulin receptor)
- ZMPSTE24 (zinc metallopeptidase STE24)
- APOA5 (apolipoprotein A5)
- LEPR (leptin receptor)
- CASR (calcium sensing receptor)
- PLIN1 (perilipin 1)
- PRKAG2 (protein kinase AMP-activated non-catalytic subunit gamma 2)
- XRCC4 (X-ray repair cross complementing 4)
- LIPE (lipase E, hormone sensitive type)
- LMNA (lamin A/C)
- ALB (albumin)
- NSMCE2 (NSE2 SUMO ligase component of SMC5/6 complex)
- PPP1R3A (protein phosphatase 1 regulatory subunit 3A)
- EIF2AK3 (eukaryotic translation initiation factor 2 alpha kinase 3)
- LEP (leptin)
- DCAF17 (DDB1 and CUL4 associated factor 17)
- AKT2 (AKT serine/threonine kinase 2)
- ALMS1 (ALMS1 centrosome and basal body associated protein)
- PIK3R1 (phosphoinositide-3-kinase regulatory subunit 1)
